Organism: Homo sapiens
Source: Gene Ontology annotations
Aspect: molecular function
Evidence codes: IBA biological aspect of ancestor; IDA direct assay; IEA electronic annotation; ISS sequence or structural similarity

Genes annotated directly (4):
- LCAT (lecithin-cholesterol acyltransferase): enables, IDA PMID:8016111; IEA
- PAFAH1B2 (platelet activating factor acetylhydrolase 1b catalytic subunit 2): enables, IBA; IEA
- PAFAH1B3 (platelet activating factor acetylhydrolase 1b catalytic subunit 3): contributes to, IEA | enables, IBA
- PAFAH2 (platelet activating factor acetylhydrolase 2): enables, IEA; ISS

GO term: platelet-activating factor acetyltransferase activity
Catalysis of the reaction: 1-radyl-2-acyl-sn-glycero-3-phospholipid + 1-alkyl-2-acetyl-sn-glycero-3-phosphocholine = 1-alkyl-2-lyso-sn-glycero-3-phosphocholine + 1-radyl-2-acetyl-sn-glycero-3-phospholipid.
Identifier: GO:0047179
Synonyms: PAF acetyltransferase activity
Parent terms: is a acetyltransferase activity
